# small-subunit processome (GO:0032040)

Organism: Drosophila melanogaster
Source: FlyEnrichr library GO Cellular Component 2018
Set type: genes annotated to a Gene Ontology cellular component

Genes (34):
Fib wcd CG3735 CG9799 Nop56 CG4866 CG4554 CG11920 RpS7 Mat89Ba CG7246 CG11030 hoip l(2)34Fd CG8064 CG12301 CG2875 CG13097 CG10909 l(3)07882 U3-55K Bka l(3)72Dn CG3527 nop5
CG2260 CG1789 CG12325 Sas10 Rrp5 CG17652 dbe l(2)k09022 CG1671
